# Rfx2 (regulatory factor X, 2 (influences HLA class II expression))

Organism: Mus musculus
Source: ChIP-Atlas target genes
Method: ChIP-seq peaks within 1 kb of the transcription start site, averaged over public experiments; at most 1,000 genes are listed

Genes ranked by mean peak score (1000):
Tmx4, Pin1, Sema4b, Thnsl1, Enkur, Cfap298, Dnajc16, Mapre3, Fez1, Orai3, Cfap65, Josd2, Klhl18, Kif9, Ccdc13, Tctn2, Lrrc56, Hras, Cstpp1, Sfi1, Cfap20, Katnal2, Marchf10, 1700030J22Rik, Mast3,
Mink1, Pnma1, Cimap3, Ebna1bp2, Cfap57, Arl6, Chlsn, Mok, Lrrc49, Micos10, Ccdc181, Mindy4, Kifbp, Rlf, B9d1, Ufsp2, Cfap96, Eaf2, Dad1, Abhd4, Mks1, Cep112, Lztfl1, Dync2h1, Dcun1d5,
Bbs1, Cdk2ap2, Rpl35a, Iqcg, Jam3, Tmem209, Ssmem1, Cplane2, Chd4, Eif2b2, Tmem9, Akap11, Etfbkmt, Rundc1, Ptges3l, Churc1, Zc3h3, Ankfy1, Ap1s1, Pick1, Tmem138, Cyb561a3, Dusp18, 4921536K21Rik, Ccdc30,
Stoml2, Adissp, Agbl3, Hydin, Mthfr, Clcn6, Cfap54, Prkcsh, Lrriq1, Odad3, Rsph1, Ccdc57, Fam131a, Xrcc1, Pinlyp, 1700010I14Rik, Map1a, Pigx, Cep19, Kif18a, Fam98b, Kmt5c, Ppp2r1a, Atosa, Tsnaxip1,
Ranbp10, Rfx1, Bdp1, Ppm1e, Fam204a, Elmod2, Pef1, Mbd4, Ift122, Ccdc39, Dyrk1a, Wdr31, Stpg1, Nipal3, Lrrc23, Zdhhc1, Pak1ip1, Stx18, Chchd3, Cfap91, Prr7, Cmtr2, Fanci, Syt5, Psmc3ip,
Fam227b, Dtwd1, Usp30, Wdr90, Ift70a2, Cenpf, Txndc17, 4933427D14Rik, Sde2, Nek2, Fndc11, Ubxn6, Gtf2f1, Spef2, Gar1, Cep162, Setd4, Dcp1b, Eif4a3, Dynlt2b, Rpf2, E4f1, Prkar1b, Dnaaf5, Dnajc10,
Foxj1, Tecpr2, Cyth2, Cinp, Cfap44, Nme7, Blzf1, B9d2, Dlg4, Oscp1, Dmwd, Pes1, H1f10, Zswim1, Spats1, Dnaaf3, Caly, Hspbp1, Gde1, Ttc41, Mrpl10, Lrrc46, Hsp90b1, Cfap36, Prmt5,
Ccdc34, Srsf7, Anks3, Dnaaf8, Map9, Eif2s1, Atp6v1d, Zswim2, Rtca, Etfrf1, Dnai7, Map6, Tada2b, Cfap184, Dync2li1, Tmem167b, Dync2i2, Tbcel, Smg7, Rnf40, Cfap119, Fzr1, Cfap263, Cbx5, Cfl1,
Ccdc184, Rsph14, Trip12, Fbxo36, Ncoa5, Lman2l, Stk11ip, Ift57, Prepl, Camkmt, Pak4, Gtf3c1, Katnip, Tctn1, Tmem17, Cabin1, Ppp1r11, Cfap161, Rhpn1, Tmem8b, Fam221b, Qars1, Cfap221, Dalrd3, Sertad3,
Trit1, Ift22, Mlec, Dusp3, Dnttip1, Mlf1, Pspc1, Pbx4, Ccar2, Bbs5, Slc60a2b, Pofut2, Abhd2, Pcgf1, Klhdc9, Ptdss2, Nudt2, Kif24, Ehd1, Agtrap, Lrriq4, Lrrc34, Asb7, Dnajc1, Myg1,
Oxnad1, Dph3, Sipa1l1, Pold3, Naga, Ak1, Rpgrip1l, Fto, Prdm4, Meig1, Cwc25, Mrpl22, Wdfy1, Tube1, Intu, Fam229b, Cyp46a1, Ing1, Cfap20dc, Clxn, Rnf141, Kti12, Drc2, Sun3, Gm11992,
Mib2, Cdkl2, Saxo2, Efl1, Dnaja1, Tubgcp3, Samd4b, Gmfg, Rnf5, Spout1, Ift56, Arid4a, Drc11, Fank1, Dhx32, Sorbs2, Cetn4, Bbs12, Tpgs1, Jund, Cfap141, Cfap74, Ttll10, Katnal1, Hsph1,
Sf3a1, Ccdc157, Lrrc73, Ankrd54, Morn2, Dhx57, Dynll1, Ttll9, Stk33, Ap1m1, Ptpn13, Ubn2, Tekt4, Brms1, Ulk4, Mark3, Ankrd45, Ubxn10, Pla2g2c, Bub1, Tmem237, Wdr17, Dpy19l2, Spef1l, Iqsec1,
Ywhae, Spag16, AI429214, Timm10, Smc1b, Tfip11, Lsm10, Eri3, Yeats2, Acap2, Nbr1, Brca1, Mzf1, Otub1, Cfap46, Snrpd2, Qpctl, Dnajc7, Ap2a1, Nat14, Fsip1, Morn4, Phc2, Nucb2, Cpap,
Sdccag8, Cep170, Ttc23l, Itsn1, Cryzl1, Enox1, Ropn1l, Uhrf1, Erich6, Msi1, Elapor1, Cfap276, Lyrm4, Fars2, Slc4a8, Csnk1g2, Ankef1, Camk2a, Nme5, Actr1b, Mycbp, Igbp1b, U2af2, Smpd2, Ppil6,
Rab36, Bbs7, Dnah10, Mcmdc2, Rfc5, Dnaaf11, Pierce2, Ccpg1, Dyrk1b, Per1, Glipr1l1, Cimip6, Cdkl1, Marchf8, Ido2, Dnaaf2, Cep41, Sf3b5, Fam227a, Cby1, Stxbp4, Cox11, Spata18, Sec16a, Cenph,
Tsga10, Nsmce1, Klf2, Cabcoco1, Fam32a, Afg1l, Zfp523, Ddx24, Ift70b, Gpn3, Fam216a, Shisa7, Ms4a13, Prkar1a, Sptbn4, Cep295nl, Qtrt2, Ccdc191, Rtl6, Armc9, Ccdc175, P4ha1, Ccdc158, Tbc1d32, Ppp1r21,
Rpn1, Gemin8, Rpl30, Sgta, Kif23, Aspm, Plch1, Ywhaq, Wdr54, 1700003E16Rik, Rps29, Wdr27, 1600012H06Rik, Spata7, Stk32c, Lrrc27, Adgb, Tapbp, Ap3m2, Cwf19l2, Trub2, Mcm7, Ap4m1, Ube2o, Cnpy3,
Pcnx4, Adsl, Mafa, Wdr7, Ssbp2, Cfap144, 4930453N24Rik, Ap3d1, Ppp1r16a, Tdrp, Rrp12, Crnkl1, Cfap61, Hspa12a, Eno4, Coxfa4l2, Trim2, Lyrm1, Dcun1d3, Rfx3, Dym, Mtf1, Irak1bp1, Arfip1, Ddx41,
Ubxn11, Agbl4, Lrguk, Ppp4r3b, Tspyl4, Shoc2, Bbip1, Cfap69, Nsdhl, Cetn2, Thbs3, Mtx1, Shq1, Stx8, Cfap52, Mypop, Cdk4, Foxo6, Brd3os, Matcap2, Cpt1b, Dhx16, Saraf, Nek11, Naa11,
Aste1, Spata2, Sdcbp, Rnf114, Actr6, Zfp287, Folh1, Ccdc180, Prss44, Spag1, Sik3, Pafah1b2, Rsrc2, Kntc1, Parp8, Copz1, Ralgapa1, Hsdl1, Dnaaf1, Alkbh5, Ttll3, Trip4, Rpp38, Csnk1g1, Sec61a2,
Tmem107, Dnal4, Celf3, Glipr1l3, Hmgcr, Mtmr14, Gcc2, Uvrag, Wars2, Ubxn2b, Slc25a3, Odf2, Dlec1, Zfp24, Oasl1, Liat1, Ift52, Cfap410, Kif6, Tasp1, Ppp5c, Mafg, Tekt1, Mocs3, Dpm1,
Wdr35, Rsph4a, Rer1, Morn1, Cep128, Arf2, Spef1, Fam185a, Ccdc146, Pomt2, Gstz1, Spag8, Med9, Gm21190, Abcg2, Spata6, Tedc1, Dennd2a, Ift172, Rhbdd2, Safb2, Safb, Jmjd8, Spg21, Pnkd,
Cherp, Meak7, Dync2i1, Hat1, Fig4, Ak9, Mpc2, Dcaf6, Cd82, Hpcal4, Efhc1, Plin5, Fer, Cibar2, Ankfn1, Bbs4, Sik1, Tmem218, Angel1, Fam151b, Rusf1, Dagla, Kcnip4, Nacad, Spata24,
Dusp6, Gnl2, Slc60a2a, Spice1, Ift27, Potefam1, Leng8, Aopep, Jun, Dhx40, Wdtc1, Sox30, Dctn3, Slc25a14, Derl1, Mapkbp1, 1700006A11Rik, Dnai4, Mier1, Lca5l, Efcab10, Tom1l2, Drc3, Ift38, 1700037C18Rik,
Smarcad1, Igsf9, Gm9758, Fbxw7, Daw1, Usp29, Peg3, Supv3l1, Poll, Dpcd, Lrif1, Gm21083, Tmem53, Armh1, Ift81, Nicn1, Tm9sf4, Nsun7, Ubl3, Cdc37, Rab28, Zmynd10, Sirt3, Psmd13, Tex9,
Celf6, Cdkl3, Cops3, Ndufa8, Morn5, Spata17, Gpatch2, Spag6l, Smpd3, Cfap58, Odad2, Cog7, Saxo4, Drc1, Stk35, Klhdc10, Dixdc1, Tmtc3, E2f8, Cep290, Phf20, Tex21, Actr1a, Wdpcp, Mdh1,
Riiad1, Taf1a, 1700001F09Rik, Spcs1, Glt8d1, Spmap2, Speer4c1, Dnaaf6, Zkscan7, Gm47189, Pnma8c, Gm10377, Vwa3b, Wdr93, Pex11a, Faap24, Cimip1, Armc3, Ccdc138, Abi2, Tbc1d19, Stam2, Nfe2l1, Rbfox2, Net1,
Iqce, Pibf1, Dis3, Galk2, Fkbpl, Cops2, Med25, Dnajc27, Odad4, Gm10375, Naa40, Ccnb2, Zdhhc23, Ift74, Prkn, Pacrg, Ttf1, Fam161b, Coq6, Mapre2, Asmt, 1700034J05Rik, Gm17124, Cfap97d2, Ptges2,
Ino80b, Ccdc81, Peli1, Slc43a2, Ccdc166, Togaram1, Klhl28, Acox3, Kcnip3, Polr3h, Zfp433, Gm32687, Zc2hc1c, Acyp1, Ap2b1, Cfap95, Ube2c, Ano3, Map10, Spata4, Urb1, Tmem89, Rrp7a, Speer4b, Zfp386,
Ccdc126, Psma5, Mapk15, Tmem216, Dip2b, Strn4, Fkrp, Cep164, Phc1, Ppm1g, Syce3, Taok2, Sspn, Pik3r2, Lekr1, Mrps9, Nek5, Gm21977, Hspa1l, Hspa1a, Myo10, Tmed10, Gm8138, Cars1, Capn10,
Znhit1, Plod3, Ccdc107, Wipf2, Dcaf15, Nemp1, Lmna, Lyset, Moap1, Psmd8, Mapk10, Igsf11, Mlc1, Matk, Deup1, Bbs9, Serpinb6a, Ripk1, Slc27a1, Nsmf, Rap2a, 1700008O03Rik, Ptpn21, Cfap43, Mns1,
Dzip1, Tufm, Nap1l1, Ccer1, Prr3, Gnl1, Ttc12, Itgb3bp, Efcab7, Rps27rt, Rab13, Dyrk3, Catsperg1, Glb1l2, Micos13, Gm21149, Txlna, Gpr135, Zfp719, AI467606, Taf15, Kcnip2, Eno1b, Tex26, Rab11fip2,
Syt6, Rpl22l1, Zfp444, Tomm7, Rpl35, Gm16506, Lca5, Trmt61a, Arl14ep, Mul1, Map3k14, Fbf1, Cfap45, Efcab6, Gm17026, Ccno, Zbtb5, Coq8b, Orai2, Dnajb2, Cfap53, Abhd8, Dnajb13, A930007A09Rik, Cimip4,
Cfap70, Gm1979, Rtn1, Tmem219, Btbd17, Cpd, Tnpo1, Cystm1, Zc3h10, BC061237, Zfp184, Ddx39b, Gm10376, Or11l3, Slf1, 2210408I21Rik, Gtf3c4, Ddx31, Pyroxd1, Nudc, Fxyd7, Spata6l, Tfap4, Tmem231, Copb2,
Lmbrd1, Hdgfl1, Gtf2e2, Eftud2, Dnaaf19, Gm8068, Tcp11, Crip2, 4930550C14Rik, Tubb4b, Enkd1, 4933405L10Rik, Rpl24, Azin2, Tmem184c, Slc14a2, Pabir3, Hsf2, Gm21698, Speer4a1, Ccnc, Tmed8, Samd15, Pkp4, Ccdc148,
Proser3, Hspb6, Arrdc4, Dnai3, Rnf32, 1700003H04Rik, Tspyl5, Tctn3, Sec22c, Entpd1, Ctxn1, Gm8165, Ankrd13d, Ttll13, Prpf19, Mpc1, Abl1, Gm10220, Brat1, Tsga10ip, Tpm3, Zfat, Tmem108, Stox1, Ap2s1,
Map3k12, Cdiptos, Cdipt, Amz2, Ttll1, Gm8229, Arhgap1, Pbx3, Otud5, Zfp512, Kdm4a, Gm973, Msmo1, Poli, Fbxl2, Gm12500, Ampd2, Wdr13, Chchd2l2, Tmem250, Nup50, Cnga3, Ip6k2, Lyrm7, Stk16,
Glb1l, Gm21663, Wdr73, Mtr, Gm8005, Ndufaf7, Cebpz, Tm9sf5, Ift54, Btbd16, Pwwp4a, Zfp768, Arf3, Tektl1, Usp2, Pacrgl, Crocc2, Cipc, Ttll8, Zfp407, Gtf3c5, Ccp110, Tsen2, Siva1, Polk,
Cert1, Rps6kc1, Tbc1d10a, Atp2b4, Fam161a, Rfx2, Efcab12, Gm8232, Rabl2, Cfap90, Dffb, Cep104, Knop1, Iqck, Mtmr6, Ctnna2, Srfbp1, Edem3, Tmem225, Gm21680, Rps3, Med31, 4930563E22Rik, Ncoa2, Rilpl2
